microRNA set: UBR7
Species: Homo sapiens
Database: miEAA, NPInter precursor

microRNAs (2):
- hsa-mir-181c
- hsa-mir-222
